retinitis pigmentosa 87
Homo sapiens, Alliance of Genome Resources disease annotations

A retinitis pigmentosa characterized by slowly progressive visual disturbance and extensive choroid/retinal atrophy that has material basis in heterozygous mutation in the RPE65 gene on chromosome 1p31.3.

Identifier: DOID:0112144
Synonyms: retinitis pigmentosa 87 with choroidal involvement; RP87
Parent terms: is a autosomal dominant disease; is a retinitis pigmentosa
Evidence codes: IAGP association of genotype and phenotype

Associated genes (1):
- RPE65 (retinoid isomerohydrolase RPE65): implicated, IAGP
